# aromatic-L-amino-acid decarboxylase activity

Organism: Mus musculus
Source: Gene Ontology annotations
Aspect: molecular function
Evidence codes: IBA biological aspect of ancestor; IDA direct assay; IEA electronic annotation; ISO sequence orthology

Catalysis of the reaction: L-amino acid + H+ = R-H + CO2.

Genes annotated directly (1):
- Ddc (dopa decarboxylase): enables, IDA PMID:23863468; IEA; IBA; ISO

Identifier: GO:0004058
Parent terms: is a carboxy-lyase activity
Child terms with annotated genes: 5-hydroxy-L-tryptophan decarboxylase activity (1); L-dopa decarboxylase activity (1)
